Relations of Homo sapiens ITGA11 in MSigDB transcription factor motif sets, through Pathway Commons

ITGA11 has its expression controlled by CEBPA; CEBPB; ETS1; GABPA; GABPB2; MAZ; MYOD1; PAX4; PRRX2; SPI1; TCF3; ZHX2.